Organism: Nakaseomyces glabratus CBS 138
Source: Candida Genome Database phenotype annotations (part 1 of 9)
Aspect: observable

Genes whose perturbation gives this phenotype (3891):
- AAH1: null, haploid, systematic mutation set PMID:32819971
- AAP1: null, haploid, systematic mutation set PMID:32819971
- AAR2: null, haploid, systematic mutation set PMID:32819971
- AAT1: null, haploid, systematic mutation set PMID:32819971
- AAT2: null, haploid, systematic mutation set PMID:32819971
- ABF2: null, haploid, systematic mutation set PMID:32819971
- ABP1: null, haploid, systematic mutation set PMID:32819971
- ABZ1: null, haploid, systematic mutation set PMID:32819971
- ABZ2: null, haploid, systematic mutation set PMID:32819971
- ACB1: null, haploid, systematic mutation set PMID:32819971
- ACC1: null, haploid, systematic mutation set PMID:32819971
- ACE2: null, haploid, systematic mutation set PMID:32819971; null, haploid, classical genetics PMID:15075283; null, haploid, classical genetics PMID:16926418
- ACF2: null, haploid, systematic mutation set PMID:32819971
- ACF4: null, haploid, systematic mutation set PMID:32819971
- ACH1: null, haploid, systematic mutation set PMID:32819971
- ACK1: null, haploid, systematic mutation set PMID:32819971
- ACL4: null, haploid, systematic mutation set PMID:32819971
- ACO1: null, haploid, systematic mutation set PMID:32819971
- ACO2: null, haploid, systematic mutation set PMID:32819971
- ACP1: null, haploid, systematic mutation set PMID:32819971
- ACS1: null, haploid, systematic mutation set PMID:32819971
- ADA2: null, haploid, systematic mutation set PMID:32819971; null, homozygous diploid, classical genetics PMID:29311082; null, haploid, classical genetics PMID:33318139
- ADA3: null, haploid, systematic mutation set PMID:32819971
- ADD37: null, haploid, systematic mutation set PMID:32819971
- ADD66: null, haploid, systematic mutation set PMID:32819971
- ADE16: null, haploid, systematic mutation set PMID:32819971
- ADE2: null, haploid, classical genetics PMID:11438645; null, haploid, classical genetics, Transformants with the hph marker were not obtained PMID:16078083
- ADE3: null, haploid, systematic mutation set PMID:32819971
- ADE4: null, haploid, systematic mutation set PMID:32819971
- ADE5,7: null, haploid, systematic mutation set PMID:32819971
- ADE6: null, haploid, systematic mutation set PMID:32819971
- ADE8: null, haploid, systematic mutation set PMID:32819971
- ADF1: null, haploid, systematic mutation set PMID:32819971
- ADH1: null, haploid, systematic mutation set PMID:32819971
- ADH2: null, haploid, systematic mutation set PMID:32819971
- ADH6: null, haploid, systematic mutation set PMID:32819971
- ADI1: null, haploid, systematic mutation set PMID:32819971
- ADK2: null, haploid, systematic mutation set PMID:32819971
- ADO1: null, haploid, systematic mutation set PMID:32819971
- ADP1: null, haploid, systematic mutation set PMID:32819971; null, haploid, classical genetics PMID:35038899
- ADR1: null, haploid, systematic mutation set PMID:32819971
- ADY3: null, haploid, systematic mutation set PMID:32819971
- AED1: null, haploid, classical genetics PMID:21726406
- AED2: null, haploid, systematic mutation set PMID:32819971
- AEP1: null, haploid, systematic mutation set PMID:32819971
- AEP2: null, haploid, systematic mutation set PMID:32819971
- AEP3: null, haploid, systematic mutation set PMID:32819971
- AFB1: null, haploid, systematic mutation set PMID:32819971
- AFG1: null, haploid, systematic mutation set PMID:32819971
- AFG3 (AAA family ATPase AFG3): null, haploid, systematic mutation set PMID:32819971
- AFT2: null, haploid, systematic mutation set PMID:32819971
- AGA1 (Aga1p): null, haploid, systematic mutation set PMID:32819971
- AGA2: null, haploid, systematic mutation set PMID:32819971
- AGC1: null, haploid, systematic mutation set PMID:32819971
- AGE1: null, haploid, systematic mutation set PMID:32819971
- AGE2: null, haploid, systematic mutation set PMID:32819971
- AGP1: null, haploid, systematic mutation set PMID:32819971
- AGP2: null, haploid, systematic mutation set PMID:32819971
- AGX1: null, haploid, systematic mutation set PMID:32819971
- AHA1: null, haploid, systematic mutation set PMID:32819971
- AHC1: null, haploid, systematic mutation set PMID:32819971
- AHC2: null, haploid, systematic mutation set PMID:32819971
- AHK1: null, haploid, systematic mutation set PMID:32819971
- AHP1: null, haploid, systematic mutation set PMID:32819971
- AIM10: null, haploid, systematic mutation set PMID:32819971
- AIM11: null, haploid, systematic mutation set PMID:32819971
- AIM17: null, haploid, systematic mutation set PMID:32819971
- AIM19: null, haploid, systematic mutation set PMID:32819971
- AIM2 (protein AIM2): null, haploid, systematic mutation set PMID:32819971
- AIM21: null, haploid, systematic mutation set PMID:32819971
- AIM22: null, haploid, systematic mutation set PMID:32819971
- AIM23: null, haploid, systematic mutation set PMID:32819971
- AIM24: null, haploid, systematic mutation set PMID:32819971
- AIM25 (Aim25p): null, haploid, systematic mutation set PMID:32819971
- AIM29: null, haploid, systematic mutation set PMID:32819971
- AIM3: null, haploid, systematic mutation set PMID:32819971
- AIM32: null, haploid, systematic mutation set PMID:32819971
- AIM36: null, haploid, systematic mutation set PMID:32819971
- AIM39: null, haploid, systematic mutation set PMID:32819971
- AIM4: null, haploid, systematic mutation set PMID:32819971
- AIM41 (Aim41p): null, haploid, systematic mutation set PMID:32819971
- AIM44: null, haploid, systematic mutation set PMID:32819971
- AIM45: null, haploid, systematic mutation set PMID:32819971
- AIM6 (Aim6p): null, haploid, systematic mutation set PMID:32819971
- AIM7: null, haploid, systematic mutation set PMID:32819971
- AIP1: null, haploid, systematic mutation set PMID:32819971
- AIP2: null, haploid, systematic mutation set PMID:32819971
- AIP5: null, haploid, systematic mutation set PMID:32819971
- AIT1: null, haploid, systematic mutation set PMID:32819971
- AKL1: null, haploid, systematic mutation set PMID:32819971
- AKR1: null, haploid, systematic mutation set PMID:32819971
- ALB1: null, haploid, systematic mutation set PMID:32819971
- ALD4: null, haploid, systematic mutation set PMID:32819971
- ALD5: null, haploid, systematic mutation set PMID:32819971
- ALE2: null, haploid, systematic mutation set PMID:32819971
- ALF1: null, haploid, systematic mutation set PMID:32819971
- ALG3: null, haploid, systematic mutation set PMID:32819971
- ALG5: null, haploid, systematic mutation set PMID:32819971
- ALG6: null, haploid, systematic mutation set PMID:32819971
- ALG8: null, haploid, systematic mutation set PMID:32819971
- ALG9: null, haploid, systematic mutation set PMID:32819971
- ALK1: null, haploid, systematic mutation set PMID:32819971
- ALO1: null, haploid, systematic mutation set PMID:32819971
- ALT1: null, haploid, systematic mutation set PMID:32819971
- ALY1: null, haploid, systematic mutation set PMID:32819971
- ALY2: null, haploid, systematic mutation set PMID:32819971
- AMA1: null, haploid, systematic mutation set PMID:32819971
- AMD1: null, haploid, systematic mutation set PMID:32819971
- AMN1: null, haploid, systematic mutation set PMID:32819971
- AMS1: null, haploid, systematic mutation set PMID:32819971
- AMT1: null, haploid, classical genetics PMID:1508182; null, haploid, systematic mutation set PMID:32819971
- ANC1: null, haploid, systematic mutation set PMID:32819971
- ANK1: null, haploid, systematic mutation set PMID:32819971
- ANP1: null, haploid, classical genetics PMID:23720756; null, haploid, systematic mutation set PMID:32819971
- ANR2: null, haploid, systematic mutation set PMID:32819971
- ANT1: null, haploid, systematic mutation set PMID:32819971
- ANY1: null, haploid, systematic mutation set PMID:32819971
- AP1: null, haploid, systematic mutation set PMID:32819971; null, haploid, classical genetics PMID:21156173; null, haploid, classical genetics PMID:17046176
- AP5: null, haploid, systematic mutation set PMID:32819971
- APA1: null, haploid, systematic mutation set PMID:32819971
- APC9 (anaphase promoting complex subunit 9): null, haploid, systematic mutation set PMID:32819971
- APD1: null, haploid, systematic mutation set PMID:32819971
- APE1: null, haploid, systematic mutation set PMID:32819971
- APE2 (metallo-aminopeptidase): null, haploid, systematic mutation set PMID:32819971
- APE3: null, haploid, systematic mutation set PMID:32819971
- APE4: null, haploid, systematic mutation set PMID:32819971
- APG7: null, haploid, systematic mutation set PMID:32819971
- APJ1: null, haploid, systematic mutation set PMID:32819971
- APL1: null, haploid, systematic mutation set PMID:32819971
- APL2: null, haploid, classical genetics PMID:38171022; null, haploid, systematic mutation set PMID:32819971
- APL3 (Apl3p): null, haploid, systematic mutation set PMID:32819971
- APL4: null, haploid, systematic mutation set PMID:32819971
- APL5: null, haploid, systematic mutation set PMID:32819971
- APL6: null, haploid, systematic mutation set PMID:32819971
- APM1: null, haploid, systematic mutation set PMID:32819971
- APM2 (Apm2p): null, haploid, systematic mutation set PMID:32819971
- APM3: null, haploid, systematic mutation set PMID:32819971
- APM4: null, haploid, systematic mutation set PMID:32819971
- APN2: null, haploid, systematic mutation set PMID:32819971
- APP1: null, haploid, systematic mutation set PMID:32819971
- APQ12: null, haploid, systematic mutation set PMID:32819971
- APS1: null, haploid, classical genetics PMID:38171022; null, haploid, systematic mutation set PMID:32819971
- APS2: null, haploid, systematic mutation set PMID:32819971
- APS3: null, haploid, systematic mutation set PMID:32819971
- APT1: null, haploid, systematic mutation set PMID:32819971
- AQR1: null, haploid, classical genetics PMID:23805133; null, haploid, systematic mutation set PMID:32819971
- AQY1 (aquaporin family protein): null, haploid, systematic mutation set PMID:32819971
- ARA2 (D-arabinose 1-dehydrogenase (NAD(P)(+)) ARA2): null, haploid, systematic mutation set PMID:32819971
- ARB1: null, haploid, systematic mutation set PMID:32819971
- ARD1: null, haploid, systematic mutation set PMID:32819971
- ARE2: null, haploid, systematic mutation set PMID:32819971
- ARF1: null, haploid, classical genetics PMID:38171022; null, haploid, systematic mutation set PMID:32819971
- ARF2: null, haploid, systematic mutation set PMID:32819971
- ARG1 (argininosuccinate synthase): null, haploid, systematic mutation set PMID:32819971
- ARG11: null, haploid, systematic mutation set PMID:32819971
- ARG2: null, haploid, systematic mutation set PMID:32819971
- ARG3 (ornithine carbamoyltransferase): null, haploid, systematic mutation set PMID:32819971
- ARG4: null, haploid, systematic mutation set PMID:32819971
- ARG5,6: null, haploid, systematic mutation set PMID:32819971
- ARG81: null, haploid, systematic mutation set PMID:32819971; null, haploid, classical genetics PMID:24657903
- ARL1: null, haploid, systematic mutation set PMID:32819971
- ARL3: null, haploid, systematic mutation set PMID:32819971
- ARO10: null, haploid, systematic mutation set PMID:32819971
- ARO3: null, haploid, systematic mutation set PMID:32819971
- ARO4: null, haploid, systematic mutation set PMID:32819971
- ARO5: null, haploid, systematic mutation set PMID:32819971
- ARO8: null, haploid, systematic mutation set PMID:32819971
- ARO80: null, haploid, classical genetics PMID:24657903; null, haploid, systematic mutation set PMID:32819971
- ARO9: null, haploid, systematic mutation set PMID:32819971
- ARP1: null, haploid, systematic mutation set PMID:32819971
- ARP6: null, haploid, systematic mutation set PMID:32819971
- ARP8: null, haploid, systematic mutation set PMID:32819971
- ART10: null, haploid, systematic mutation set PMID:32819971
- ART5: null, haploid, systematic mutation set PMID:32819971
- ARX1: null, haploid, systematic mutation set PMID:32819971
- ASC1: null, haploid, systematic mutation set PMID:32819971
- ASF1: null, haploid, systematic mutation set PMID:32819971
- ASG1: null, haploid, systematic mutation set PMID:32819971
- ASH1: null, haploid, systematic mutation set PMID:32819971
- ASI1: null, haploid, systematic mutation set PMID:32819971
- ASI2: null, haploid, systematic mutation set PMID:32819971
- ASI3: null, haploid, systematic mutation set PMID:32819971
- ASK1: null, haploid, systematic mutation set PMID:32819971
- ASK10: null, haploid, systematic mutation set PMID:32819971
- ASM4 (FG-nucleoporin ASM4): null, haploid, systematic mutation set PMID:32819971
- ASN2: null, haploid, systematic mutation set PMID:32819971
- ASP1: null, haploid, systematic mutation set PMID:32819971
- ASR1: null, haploid, systematic mutation set PMID:32819971
- AST2: null, haploid, systematic mutation set PMID:32819971
- ATC1 (Atc1p): null, haploid, systematic mutation set PMID:32819971
- ATE1 (arginyltransferase): null, haploid, systematic mutation set PMID:32819971
- ATF2: null, haploid, systematic mutation set PMID:32819971
- ATG1: null, haploid, systematic mutation set PMID:32819971; null, haploid, classical genetics PMID:30761093
- ATG10: null, haploid, systematic mutation set PMID:32819971
- ATG11: null, haploid, systematic mutation set PMID:32819971; null, haploid, classical genetics PMID:19811500
- ATG12: null, haploid, systematic mutation set PMID:32819971
- ATG13: null, haploid, systematic mutation set PMID:32819971
- ATG14: null, haploid, systematic mutation set PMID:32819971
- ATG15: null, haploid, systematic mutation set PMID:32819971
- ATG16: null, haploid, systematic mutation set PMID:32819971
- ATG17: null, haploid, systematic mutation set PMID:32819971; null, haploid, classical genetics PMID:19811500
- ATG18: null, haploid, systematic mutation set PMID:32819971
- ATG20: null, haploid, systematic mutation set PMID:32819971
- ATG21 (Atg21p): null, haploid, systematic mutation set PMID:32819971
- ATG27: null, haploid, systematic mutation set PMID:32819971
- ATG29: null, haploid, systematic mutation set PMID:32819971
- ATG3: null, haploid, systematic mutation set PMID:32819971
- ATG31 (Atg31p): null, haploid, systematic mutation set PMID:32819971
- ATG32: null, haploid, systematic mutation set PMID:32819971
- ATG33: null, haploid, systematic mutation set PMID:32819971
- ATG38: null, haploid, systematic mutation set PMID:32819971
- ATG4: null, haploid, systematic mutation set PMID:32819971
- ATG44: null, haploid, systematic mutation set PMID:32819971
- ATG5: null, haploid, systematic mutation set PMID:32819971
- ATG9: null, haploid, systematic mutation set PMID:32819971
- ATH1: null, haploid, classical genetics PMID:33356857; null, haploid, systematic mutation set PMID:32819971; null, haploid, classical genetics PMID:33146242
- ATM1: null, haploid, systematic mutation set PMID:32819971; null, haploid, classical genetics PMID:35038899
- ATO1: null, haploid, systematic mutation set PMID:32819971
- ATO2: null, haploid, systematic mutation set PMID:32819971
- ATO3: null, haploid, systematic mutation set PMID:32819971
- ATP1: null, haploid, systematic mutation set PMID:32819971
- ATP10: null, haploid, systematic mutation set PMID:32819971
- ATP11: null, haploid, systematic mutation set PMID:32819971
- ATP12: null, haploid, systematic mutation set PMID:32819971
- ATP14: null, haploid, systematic mutation set PMID:32819971
- ATP15: null, haploid, systematic mutation set PMID:32819971
- ATP16: null, haploid, systematic mutation set PMID:32819971
- ATP17 (F1F0 ATP synthase subunit f): null, haploid, systematic mutation set PMID:32819971
- ATP18 (F1F0 ATP synthase subunit i): null, haploid, systematic mutation set PMID:32819971
- ATP19 (F1F0 ATP synthase subunit k): null, haploid, systematic mutation set PMID:32819971
- ATP2: null, haploid, systematic mutation set PMID:32819971
- ATP20: null, haploid, systematic mutation set PMID:32819971
- ATP22: null, haploid, classical genetics PMID:38242855; null, haploid, systematic mutation set PMID:32819971
- ATP23: null, haploid, systematic mutation set PMID:32819971
- ATP25: null, haploid, systematic mutation set PMID:32819971
- ATP3 (F1F0 ATP synthase subunit gamma): null, haploid, classical genetics PMID:38242855
- ATP4: null, haploid, systematic mutation set PMID:32819971
- ATP5: null, haploid, systematic mutation set PMID:32819971
- ATP7: null, haploid, systematic mutation set PMID:32819971
- ATR1: null, haploid, systematic mutation set PMID:32819971
- ATR2: null, haploid, systematic mutation set PMID:32819971
- ATS1: null, haploid, systematic mutation set PMID:32819971
- ATX1: null, haploid, systematic mutation set PMID:32819971
- ATX2: null, haploid, systematic mutation set PMID:32819971
- AUR1: null, haploid, systematic mutation set PMID:32819971
- AUS1: null, haploid, classical genetics PMID:23448689; null, haploid, classical genetics PMID:35038899; null, haploid, systematic mutation set PMID:32819971
- AUT4: null, haploid, systematic mutation set PMID:32819971
- AUT7: null, haploid, systematic mutation set PMID:32819971
- AVL9: null, haploid, systematic mutation set PMID:32819971
- AVO1: null, haploid, systematic mutation set PMID:32819971
- AVO2: null, haploid, systematic mutation set PMID:32819971
- AVT1: null, haploid, systematic mutation set PMID:32819971
- AVT3 (Avt3p): null, haploid, systematic mutation set PMID:32819971
- AVT4: null, haploid, systematic mutation set PMID:32819971
- AVT5: null, haploid, systematic mutation set PMID:32819971
- AVT6: null, haploid, systematic mutation set PMID:32819971
- AVT7: null, haploid, systematic mutation set PMID:32819971
- AWP1: null, haploid, systematic mutation set PMID:32819971
- AWP14: reduction of function, haploid, classical genetics PMID:34869084
- AWP6: null, haploid, systematic mutation set PMID:32819971
- AXL1: null, haploid, systematic mutation set PMID:32819971
- AXL2: null, haploid, systematic mutation set PMID:32819971
- AYR1: null, haploid, systematic mutation set PMID:32819971
- AZR1: null, haploid, systematic mutation set PMID:32819971
- BAG7: null, haploid, systematic mutation set PMID:32819971; null, haploid, classical genetics PMID:40973158
- BAP2: null, haploid, systematic mutation set PMID:32819971
- BAP3: null, haploid, systematic mutation set PMID:32819971
- BAR1: null, haploid, systematic mutation set PMID:32819971
- BAS1: null, haploid, systematic mutation set PMID:32819971
- BAT2: null, haploid, systematic mutation set PMID:32819971
- BBC1: null, haploid, systematic mutation set PMID:32819971
- BCD1 (Bcd1p): null, haploid, systematic mutation set PMID:32819971
- BCK1: null, haploid, systematic mutation set PMID:32819971
- BCK2: null, haploid, systematic mutation set PMID:32819971
- BCR1: null, haploid, systematic mutation set PMID:32819971
- BCS1 (bifunctional AAA family ATPase chaperone/translocase BCS1): null, haploid, systematic mutation set PMID:32819971
- BCY1: null, haploid, systematic mutation set PMID:32819971
- BEM2: null, haploid, classical genetics PMID:21832071; null, haploid, systematic mutation set PMID:32819971
- BEM3: null, haploid, systematic mutation set PMID:32819971
- BEM4: null, haploid, systematic mutation set PMID:32819971
- BER1: null, haploid, systematic mutation set PMID:32819971
- BFA1: null, haploid, systematic mutation set PMID:32819971
- BFR1: null, haploid, systematic mutation set PMID:32819971
- BGL2: null, haploid, systematic mutation set PMID:32819971
- BIG1 (Big1p): null, haploid, systematic mutation set PMID:32819971
- BIK1: null, haploid, systematic mutation set PMID:32819971
- BIL1: null, haploid, systematic mutation set PMID:32819971
- BIT2: null, haploid, systematic mutation set PMID:32819971
- BLI1: null, haploid, systematic mutation set PMID:32819971
- BLM10: null, haploid, systematic mutation set PMID:32819971
- BLS1: null, haploid, systematic mutation set PMID:32819971
- BMH1(A): null, haploid, systematic mutation set PMID:32819971
- BMH1(B): null, haploid, systematic mutation set PMID:32819971
- BMT1: null, haploid, systematic mutation set PMID:32819971
- BMT2: null, haploid, systematic mutation set PMID:32819971
- BMT3: null, haploid, systematic mutation set PMID:32819971
- BMT4: null, haploid, systematic mutation set PMID:32819971
- BMT5: null, haploid, systematic mutation set PMID:32819971
- BMT6: null, haploid, systematic mutation set PMID:32819971
- BMT7: null, haploid, systematic mutation set PMID:32819971
- BNA3: null, haploid, systematic mutation set PMID:32819971
- BNI1: null, haploid, systematic mutation set PMID:32819971
- BNI4: null, haploid, systematic mutation set PMID:32819971
- BNI5: null, haploid, systematic mutation set PMID:32819971
- BNR1: null, haploid, systematic mutation set PMID:32819971
- BNS1: null, haploid, systematic mutation set PMID:32819971
- BOI2: null, haploid, systematic mutation set PMID:32819971
- BOL1: null, haploid, systematic mutation set PMID:32819971
- BOL2: null, haploid, systematic mutation set PMID:32819971
- BOL3: null, haploid, systematic mutation set PMID:32819971
- BOP2: null, haploid, systematic mutation set PMID:32819971
- BOP3: null, haploid, systematic mutation set PMID:32819971
- BOR1 (Bor1p): null, haploid, systematic mutation set PMID:32819971
- BPH1: null, haploid, systematic mutation set PMID:32819971
- BPT1: null, haploid, systematic mutation set PMID:32819971
- BRE1: null, haploid, systematic mutation set PMID:32819971; null, haploid, classical genetics PMID:40850399
- BRE2: null, haploid, classical genetics PMID:35471041; null, haploid, systematic mutation set PMID:32819971
- BRE4: null, haploid, systematic mutation set PMID:32819971
- BRE5: null, haploid, classical genetics PMID:30137659; null, haploid, systematic mutation set PMID:32819971
- BRO1: null, haploid, systematic mutation set PMID:32819971
- BRR1: null, haploid, systematic mutation set PMID:32819971
- BSC6: null, haploid, systematic mutation set PMID:32819971
- BSP1: null, haploid, systematic mutation set PMID:32819971
- BST1: null, haploid, systematic mutation set PMID:32819971
- BTN2: null, haploid, systematic mutation set PMID:32819971
- BUB1: null, haploid, systematic mutation set PMID:32819971
- BUD13: null, haploid, systematic mutation set PMID:32819971
- BUD14: null, haploid, systematic mutation set PMID:32819971
- BUD16: null, haploid, systematic mutation set PMID:32819971
- BUD17: null, haploid, systematic mutation set PMID:32819971
- BUD2: null, haploid, systematic mutation set PMID:32819971
- BUD20: null, haploid, systematic mutation set PMID:32819971
- BUD27: null, haploid, systematic mutation set PMID:32819971
- BUD3: null, haploid, systematic mutation set PMID:32819971
- BUD31: null, haploid, systematic mutation set PMID:32819971
- BUD5 (Ras family guanine nucleotide exchange factor BUD5): null, haploid, systematic mutation set PMID:32819971
- BUD6 (formin-mediated actin nucleation enhancer): null, haploid, systematic mutation set PMID:32819971
- BUD7: null, haploid, systematic mutation set PMID:32819971
- BUD8 (Bud8p): null, haploid, systematic mutation set PMID:32819971
- BUD9: null, haploid, systematic mutation set PMID:32819971
- BUG1: null, haploid, systematic mutation set PMID:32819971
- BUL1: null, haploid, systematic mutation set PMID:32819971
- BUL2: null, haploid, systematic mutation set PMID:32819971
- BUR6: null, haploid, systematic mutation set PMID:32819971
- BYE1: null, haploid, systematic mutation set PMID:32819971
- BZZ1: null, haploid, systematic mutation set PMID:32819971
- CAC1: null, haploid, systematic mutation set PMID:32819971
- CAC2: null, haploid, systematic mutation set PMID:32819971
- CAD1: null, haploid, systematic mutation set PMID:32819971
- CAF120: null, haploid, systematic mutation set PMID:32819971
- CAF130: null, haploid, systematic mutation set PMID:32819971
- CAF16: null, haploid, systematic mutation set PMID:32819971
- CAF20: null, haploid, systematic mutation set PMID:32819971
- CAF4: null, haploid, systematic mutation set PMID:32819971
- CAF40: null, haploid, systematic mutation set PMID:32819971
- CAGL0B00116g: null, haploid, systematic mutation set PMID:32819971
- CAGL0C03828g: null, haploid, systematic mutation set PMID:32819971
- CAGL0F00132g: null, haploid, systematic mutation set PMID:32819971
- CAGL0F00176g: null, haploid, systematic mutation set PMID:32819971
- CAGL0I02816g: null, haploid, systematic mutation set PMID:32819971
- CAGL0I02838g: null, haploid, systematic mutation set PMID:32819971
- CAGL0I10211g: null, haploid, systematic mutation set PMID:32819971
- CAGL0J03780g: null, haploid, systematic mutation set PMID:32819971
- CAGL0J05159g: null, haploid, systematic mutation set PMID:32819971
- CAGL0J12034g: null, haploid, systematic mutation set PMID:32819971
- CAGL0K13013g: null, haploid, systematic mutation set PMID:32819971
- CAGL0L13376g: null, haploid, systematic mutation set PMID:32819971
- CAGL0L13392g: null, haploid, systematic mutation set PMID:32819971
- CAGL0L13431g: null, haploid, systematic mutation set PMID:32819971
- CAJ1: null, haploid, systematic mutation set PMID:32819971
- CAM1: null, haploid, systematic mutation set PMID:32819971
- CAN1: null, haploid, classical genetics PMID:37005249; null, haploid, systematic mutation set PMID:32819971
- CAP1 (Cap1p): null, haploid, systematic mutation set PMID:32819971
- CAP2: null, haploid, systematic mutation set PMID:32819971
- CAR1: null, haploid, systematic mutation set PMID:32819971
- CAR2: null, haploid, systematic mutation set PMID:32819971
- CAS5: null, haploid, systematic mutation set PMID:32819971
- CAT2: null, haploid, systematic mutation set PMID:32819971
- CAT5: null, haploid, systematic mutation set PMID:32819971
- CAT8: null, haploid, systematic mutation set PMID:32819971
- CBC2: null, haploid, systematic mutation set PMID:32819971
- CBP1: null, haploid, systematic mutation set PMID:32819971
- CBP2: null, haploid, systematic mutation set PMID:32819971
- CBP3: null, haploid, systematic mutation set PMID:32819971
- CBP4: null, haploid, systematic mutation set PMID:32819971
- CBP6: null, haploid, systematic mutation set PMID:32819971
- CBR1: null, haploid, systematic mutation set PMID:32819971
- CBS2: null, haploid, systematic mutation set PMID:32819971
- CBT1: null, haploid, systematic mutation set PMID:32819971
- CCC1: null, haploid, systematic mutation set PMID:32819971
- CCC2: null, haploid, classical genetics PMID:24987864; null, haploid, systematic mutation set PMID:32819971
- CCE1: null, haploid, systematic mutation set PMID:32819971
- CCH1: null, haploid, classical genetics PMID:21252230; null, haploid, systematic mutation set PMID:32819971
- CCM1: null, haploid, systematic mutation set PMID:32819971
- CCP1: null, haploid, systematic mutation set PMID:32819971
- CCW12: null, haploid, systematic mutation set PMID:32819971
- CCZ1: null, haploid, systematic mutation set PMID:32819971
- CDA2: null, haploid, systematic mutation set PMID:32819971
- CDC10: null, haploid, systematic mutation set PMID:32819971
- CDC12: null, haploid, systematic mutation set PMID:32819971
- CDC13: null, haploid, systematic mutation set PMID:32819971
- CDC26: null, haploid, systematic mutation set PMID:32819971
- CDC33: null, haploid, systematic mutation set PMID:32819971
- CDC36: null, haploid, systematic mutation set PMID:32819971
- CDC4: null, haploid, systematic mutation set PMID:32819971
- CDC50: null, haploid, systematic mutation set PMID:32819971
- CDC73: null, haploid, systematic mutation set PMID:32819971
- CDD1: null, haploid, systematic mutation set PMID:32819971
- CDH1: null, haploid, systematic mutation set PMID:32819971
- CDR1: null, haploid, classical genetics PMID:10543759; null, haploid, classical genetics PMID:35038899; null, haploid, systematic mutation set PMID:32819971
- CEM1: null, haploid, systematic mutation set PMID:32819971
- CET1 (polynucleotide 5'-phosphatase): null, haploid, systematic mutation set PMID:32819971
- CEX1: null, haploid, systematic mutation set PMID:32819971
- CFD1: null, haploid, systematic mutation set PMID:32819971
- CGR1: null, haploid, systematic mutation set PMID:32819971
- CHA1: null, haploid, systematic mutation set PMID:32819971
- CHA4: null, haploid, systematic mutation set PMID:32819971
- CHD1: null, haploid, systematic mutation set PMID:32819971
- CHK1: null, haploid, systematic mutation set PMID:32819971
- CHL4: null, haploid, systematic mutation set PMID:32819971
- CHM7: null, haploid, systematic mutation set PMID:32819971
- CHO2: null, haploid, systematic mutation set PMID:32819971
- CHS1: null, haploid, systematic mutation set PMID:32819971
- CHS3: null, haploid, systematic mutation set PMID:32819971; null, haploid, classical genetics PMID:21453325
- CHS3B: null, haploid, systematic mutation set PMID:32819971; null, haploid, classical genetics PMID:21453325
- CHS5: null, haploid, systematic mutation set PMID:32819971
- CHS6: null, haploid, systematic mutation set PMID:32819971
- CHS7: null, haploid, systematic mutation set PMID:32819971
- CHZ1: null, haploid, systematic mutation set PMID:32819971
- CIA2: null, haploid, systematic mutation set PMID:32819971
- CIM1: null, haploid, systematic mutation set PMID:32819971
- CIN10: null, haploid, systematic mutation set PMID:32819971
- CIN2: null, haploid, systematic mutation set PMID:32819971
- CIN4: null, haploid, systematic mutation set PMID:32819971
- CIN5: null, haploid, systematic mutation set PMID:32819971

Phenotype: viable
The ability to grow under standard growth conditions. For S. cerevisiae, this means that visible colonies are formed from single cells on complete glucose medium (YPD) plates at 30 deg C under normal atmospheric conditions.
Identifier: APO:0000113
Parent terms: is a essentiality
